Organism: Arabidopsis thaliana
Source: Gene Ontology annotations
Aspect: molecular function
Evidence codes: IEA electronic annotation

Genes annotated directly (1):
- PSS1 (phosphatidyl serine synthase family protein): enables, IEA

GO term: L-serine-phosphatidylethanolamine phosphatidyltransferase activity
Catalysis of the reaction: L-1-phosphatidylethanolamine + L-serine = L-1-phosphatidylserine + ethanolamine.
Identifier: GO:0106245
Parent terms: is a phosphotransferase activity, for other substituted phosphate groups
